# NONMMUG000904

Organism: Mus musculus
Source: miEAA, NPInter mature

microRNAs (20):
- mmu-miR-6539
- mmu-miR-6413
- mmu-miR-325-3p
- mmu-miR-882
- mmu-miR-532-5p
- mmu-miR-5624-3p
- mmu-miR-708-5p
- mmu-miR-590-5p
- mmu-miR-24-3p
- mmu-miR-6394
- mmu-miR-22-3p
- mmu-miR-6410
- mmu-miR-5124b
- mmu-miR-6540-5p
- mmu-miR-5127
- mmu-miR-129-2-3p
- mmu-miR-137-3p
- mmu-miR-6369
- mmu-miR-6361
- mmu-miR-320-3p
